GO term: clathrin complex
Species: Arabidopsis thaliana
Database: Gene Ontology annotations
Description: A protein complex that consists of three clathrin heavy chains and three clathrin light chains, organized into a symmetrical three-legged structure called a triskelion. In clathrin-coated vesicles clathrin is the main component of the coat and forms a polymeric mechanical scaffold on the vesicle surface.
Identifier: GO:0071439
Synonyms: clathrin triskelion
Parent terms: is a membrane protein complex; part of clathrin coat
Aspect: cellular component
Evidence codes: IBA biological aspect of ancestor; IEA electronic annotation

Genes annotated directly (2):
- AT3G08530 (Clathrin, heavy chain): part of, IEA; IBA
- AT3G11130 (Clathrin, heavy chain): part of, IEA; IBA
